viable (part 26 of 28)
Candida albicans SC5314, Candida Genome Database phenotype annotations

The ability to grow under standard growth conditions. For S. cerevisiae, this means that visible colonies are formed from single cells on complete glucose medium (YPD) plates at 30 deg C under normal atmospheric conditions.

Identifier: APO:0000113
Parent terms: is a essentiality
Child terms with annotated genes: viable (caspofungin) (8); viable (L-lysine) (1); viable (fluconazole) (1); viable (adenine) (1)
Aspect: observable

Genes whose perturbation gives this phenotype, continued:
- CSA2: null, homozygous diploid, systematic mutation set PMID:20543849; null, haploid, large-scale survey, synthetic complete medium (SDC), 30 deg PMID:30377286
- URE2: null, haploid, classical genetics PMID:21368275
- GUP1: null, homozygous diploid, classical genetics PMID:19383674; null, heterozygous diploid, large-scale survey PMID:17604452
- MODF: null, haploid, large-scale survey, synthetic complete medium (SDC), 30 deg PMID:30377286; null, heterozygous diploid, large-scale survey PMID:17604452
- SPR1: null, homozygous diploid, classical genetics PMID:18765290; null, homozygous diploid, systematic mutation set PMID:14663094; null, haploid, large-scale survey, synthetic complete medium (SDC), 30 deg PMID:30377286; 1 more
- ASR1: null, haploid, large-scale survey, synthetic complete medium (SDC), 30 deg PMID:30377286; repressible, homozygous diploid, large-scale survey, under repressive conditions PMID:34764269
- MFG1: null, homozygous diploid, classical genetics PMID:22984072; null, haploid, large-scale survey, synthetic complete medium (SDC), 30 deg PMID:30377286
- CAALFM_CR10380CA: null, homozygous diploid, systematic mutation set PMID:14663094; repressible, homozygous diploid, large-scale survey, under repressive conditions PMID:34764269; null, haploid, large-scale survey, synthetic complete medium (SDC), 30 deg PMID:30377286
- SKP1: null, heterozygous diploid, large-scale survey PMID:17604452
- CAALFM_C301970CA (uncharacterized protein): null, haploid, large-scale survey, synthetic complete medium (SDC), 30 deg PMID:30377286
- CAALFM_C300210CA: repressible, homozygous diploid, large-scale survey, under repressive conditions PMID:34764269; null, haploid, large-scale survey, synthetic complete medium (SDC), 30 deg PMID:30377286; null, homozygous diploid, systematic mutation set PMID:20543849
- CAALFM_CR09100CA: null, haploid, large-scale survey, synthetic complete medium (SDC), 30 deg PMID:30377286; null, homozygous diploid, classical genetics PMID:15114480; overexpression, heterozygous diploid, classical genetics PMID:15114480; 1 more
- CAALFM_C208690CA (uncharacterized protein): null, haploid, large-scale survey, synthetic complete medium (SDC), 30 deg PMID:30377286; null, heterozygous diploid, large-scale survey PMID:17604452
- CHK1: null, heterozygous diploid, large-scale survey PMID:17604452; null, homozygous diploid, classical genetics PMID:10572127; null, haploid, large-scale survey, synthetic complete medium (SDC), 30 deg PMID:30377286; 4 more
- ILV5: null, heterozygous diploid, large-scale survey PMID:17604452
- CAALFM_C112930CA: null, haploid, large-scale survey, synthetic complete medium (SDC), 30 deg PMID:30377286; null, heterozygous diploid, large-scale survey PMID:17604452
- NEP1: null, heterozygous diploid, classical genetics PMID:11935223; null, heterozygous diploid, large-scale survey PMID:17604452
- CAALFM_C403300CA: null, haploid, large-scale survey, synthetic complete medium (SDC), 30 deg PMID:30377286
- RAP1 (DNA-binding transcription factor): null, homozygous diploid, classical genetics PMID:12706897; null, homozygous diploid, classical genetics PMID:36416583; null, haploid, large-scale survey, synthetic complete medium (SDC), 30 deg PMID:30377286; 1 more
- CAALFM_CR10800CA: null, homozygous diploid, classical genetics PMID:22438810; null, haploid, large-scale survey, synthetic complete medium (SDC), 30 deg PMID:30377286
- CAALFM_C101010WA: null, heterozygous diploid, large-scale survey PMID:17604452; null, haploid, large-scale survey, synthetic complete medium (SDC), 30 deg PMID:30377286; null, homozygous diploid, systematic mutation set PMID:20543849
- CAALFM_CR02670CA: null, haploid, large-scale survey, synthetic complete medium (SDC), 30 deg PMID:30377286
- ATS1: null, homozygous diploid, systematic mutation set PMID:20543849; null, haploid, large-scale survey, synthetic complete medium (SDC), 30 deg PMID:30377286; null, heterozygous diploid, large-scale survey PMID:17604452
- MED11: null, heterozygous diploid, large-scale survey PMID:17604452
- FUR1: null, haploid, large-scale survey, synthetic complete medium (SDC), 30 deg PMID:30377286; null, heterozygous diploid, large-scale survey PMID:17604452
- CAALFM_C704240CA: null, haploid, large-scale survey, synthetic complete medium (SDC), 30 deg PMID:30377286; repressible, homozygous diploid, large-scale survey, under repressive conditions PMID:34764269
- SSK2: null, homozygous diploid, classical genetics PMID:17804815; null, haploid, large-scale survey, synthetic complete medium (SDC), 30 deg PMID:30377286; repressible, homozygous diploid, large-scale survey, under repressive conditions PMID:34764269; 2 more
- APN1: null, haploid, large-scale survey, synthetic complete medium (SDC), 30 deg PMID:30377286; null, heterozygous diploid, large-scale survey PMID:17604452; null, homozygous diploid, classical genetics PMID:18667577
- LAP41: null, heterozygous diploid, large-scale survey PMID:17604452; null, haploid, large-scale survey, synthetic complete medium (SDC), 30 deg PMID:30377286; null, homozygous diploid, systematic mutation set PMID:14663094
- MSS116: null, heterozygous diploid, large-scale survey PMID:17604452; repressible, homozygous diploid, large-scale survey, under repressive conditions PMID:34764269
- PKH1: null, homozygous diploid, systematic mutation set PMID:20543849; null, heterozygous diploid, large-scale survey PMID:17604452; null, haploid, large-scale survey, synthetic complete medium (SDC), 30 deg PMID:30377286; 1 more
- CAALFM_C503140CA: null, heterozygous diploid, large-scale survey PMID:17604452
- GRE2: null, heterozygous diploid, large-scale survey PMID:17604452; null, haploid, large-scale survey, synthetic complete medium (SDC), 30 deg PMID:30377286
- CAALFM_C205990CA: null, haploid, large-scale survey, synthetic complete medium (SDC), 30 deg PMID:30377286
- SEG1: null, haploid, large-scale survey, synthetic complete medium (SDC), 30 deg PMID:30377286
- CAALFM_C307940WA: null, haploid, large-scale survey, synthetic complete medium (SDC), 30 deg PMID:30377286
- UBP3: null, haploid, large-scale survey, synthetic complete medium (SDC), 30 deg PMID:30377286
- TTR1: null, heterozygous diploid, large-scale survey PMID:17604452; null, homozygous diploid, classical genetics PMID:18273798; null, haploid, large-scale survey, synthetic complete medium (SDC), 30 deg PMID:30377286
- UAP1: null, heterozygous diploid, large-scale survey PMID:17604452
- PEX14: null, haploid, large-scale survey, synthetic complete medium (SDC), 30 deg PMID:30377286; null, heterozygous diploid, large-scale survey PMID:17604452; null, homozygous diploid, systematic mutation set PMID:14663094
- CAALFM_C202020WA: null, heterozygous diploid, large-scale survey PMID:17604452; repressible, homozygous diploid, large-scale survey, under repressive conditions PMID:34764269; null, haploid, large-scale survey, synthetic complete medium (SDC), 30 deg PMID:30377286
- CAALFM_CR06820WA: null, haploid, large-scale survey, synthetic complete medium (SDC), 30 deg PMID:30377286
- NUP84 (Nup84p): repressible, homozygous diploid, large-scale survey, under repressive conditions PMID:34764269; null, haploid, large-scale survey, synthetic complete medium (SDC), 30 deg PMID:30377286
- PCL7: null, heterozygous diploid, large-scale survey PMID:17604452
- GTT13: null, haploid, large-scale survey, synthetic complete medium (SDC), 30 deg PMID:30377286
- CAALFM_C200090WA: repressible, homozygous diploid, large-scale survey, under repressive conditions PMID:34764269
- CAALFM_C302920WA: null, haploid, large-scale survey, synthetic complete medium (SDC), 30 deg PMID:30377286
- CAALFM_C210790CA: null, heterozygous diploid, large-scale survey PMID:17604452
- CAALFM_CR09500CA: null, haploid, large-scale survey, synthetic complete medium (SDC), 30 deg PMID:30377286
- AFT2 (Aft2p): repressible, homozygous diploid, large-scale survey, under repressive conditions PMID:34764269; null, haploid, large-scale survey, synthetic complete medium (SDC), 30 deg PMID:30377286; null, homozygous diploid, classical genetics PMID:20595261
- CAALFM_C113180WA: null, haploid, large-scale survey, synthetic complete medium (SDC), 30 deg PMID:30377286
- BUD5: null, haploid, large-scale survey, synthetic complete medium (SDC), 30 deg PMID:30377286
- CAALFM_C400810CA: null, heterozygous diploid, large-scale survey PMID:17604452; null, haploid, large-scale survey, synthetic complete medium (SDC), 30 deg PMID:30377286
- CAALFM_CR10120CA: null, haploid, large-scale survey, synthetic complete medium (SDC), 30 deg PMID:30377286
- CAALFM_CR09940WA: null, haploid, large-scale survey, synthetic complete medium (SDC), 30 deg PMID:30377286
- KER1: null, haploid, large-scale survey, synthetic complete medium (SDC), 30 deg PMID:30377286; null, homozygous diploid, systematic mutation set PMID:14663094; null, homozygous diploid, classical genetics PMID:15289560; 1 more
- CAALFM_CR00160CA: null, haploid, large-scale survey, synthetic complete medium (SDC), 30 deg PMID:30377286
- PPH3: null, haploid, large-scale survey, synthetic complete medium (SDC), 30 deg PMID:30377286; null, homozygous diploid, classical genetics PMID:21890819; null, heterozygous diploid, large-scale survey PMID:17604452
- MPP10: null, heterozygous diploid, large-scale survey PMID:17604452
- CAALFM_CR07780WA (uncharacterized protein): null, haploid, large-scale survey, synthetic complete medium (SDC), 30 deg PMID:30377286
- CAALFM_C702920WA: null, haploid, large-scale survey, synthetic complete medium (SDC), 30 deg PMID:30377286
- CAALFM_C206850WA: null, haploid, large-scale survey, synthetic complete medium (SDC), 30 deg PMID:30377286
- CAALFM_C703830CA: null, haploid, large-scale survey, synthetic complete medium (SDC), 30 deg PMID:30377286
- PGA34: repressible, homozygous diploid, large-scale survey, under repressive conditions PMID:34764269; null, haploid, large-scale survey, synthetic complete medium (SDC), 30 deg PMID:30377286
- CAALFM_C405000WA: null, haploid, large-scale survey, synthetic complete medium (SDC), 30 deg PMID:30377286
- FGR27: null, homozygous diploid, classical genetics, insertion mutant, independent SN152 deletion mutant strain also tested PMID:22359502; null, homozygous diploid, systematic mutation set PMID:15964282; null, homozygous diploid, systematic mutation set PMID:20543849; 3 more
- CAALFM_C701910CA: null, homozygous diploid, systematic mutation set PMID:20543849; null, haploid, large-scale survey, synthetic complete medium (SDC), 30 deg PMID:30377286
- CAALFM_C703660CA: null, heterozygous diploid, large-scale survey PMID:17604452
- CAALFM_CR05770WA (uncharacterized protein): null, haploid, large-scale survey, synthetic complete medium (SDC), 30 deg PMID:30377286
- CLG1: repressible, homozygous diploid, large-scale survey, under repressive conditions PMID:34764269; null, homozygous diploid, classical genetics PMID:21414038; null, haploid, large-scale survey, synthetic complete medium (SDC), 30 deg PMID:30377286
- CAALFM_C105990CA: null, heterozygous diploid, large-scale survey PMID:17604452; null, homozygous diploid, systematic mutation set PMID:20543849; null, haploid, large-scale survey, synthetic complete medium (SDC), 30 deg PMID:30377286
- CAALFM_C305140CA: null, heterozygous diploid, large-scale survey PMID:17604452; null, haploid, large-scale survey, synthetic complete medium (SDC), 30 deg PMID:30377286
- OFI1: null, homozygous diploid, classical genetics PMID:19463063; null, homozygous diploid, systematic mutation set PMID:15964282; null, homozygous diploid, systematic mutation set PMID:20543849; 3 more
- CAALFM_C600290WA: null, haploid, large-scale survey, synthetic complete medium (SDC), 30 deg PMID:30377286
- CAALFM_CR06100CA: null, homozygous diploid, systematic mutation set PMID:20543849; null, haploid, large-scale survey, synthetic complete medium (SDC), 30 deg PMID:30377286
- SNF7: null, heterozygous diploid, classical genetics PMID:15590834; null, homozygous diploid, classical genetics PMID:15371534; null, homozygous diploid, classical genetics PMID:15590834; 2 more
- SPP1: repressible, homozygous diploid, large-scale survey, under repressive conditions PMID:34764269; null, haploid, large-scale survey, synthetic complete medium (SDC), 30 deg PMID:30377286
- CAALFM_C111850WA: null, haploid, large-scale survey, synthetic complete medium (SDC), 30 deg PMID:30377286
- LIP4: null, homozygous diploid, systematic mutation set PMID:20543849; null, heterozygous diploid, large-scale survey PMID:17604452; null, haploid, large-scale survey, synthetic complete medium (SDC), 30 deg PMID:30377286
- FRK1: repressible, homozygous diploid, systematic mutation set PMID:36879823; null, heterozygous diploid, large-scale survey PMID:17604452; null, haploid, large-scale survey, synthetic complete medium (SDC), 30 deg PMID:30377286
- IQG1: null, homozygous diploid, classical genetics PMID:18923418; null, heterozygous diploid, large-scale survey PMID:17604452; null, haploid, large-scale survey, synthetic complete medium (SDC), 30 deg PMID:30377286
- GPI7: null, homozygous diploid, classical genetics PMID:12101300; null, homozygous diploid, classical genetics PMID:11994163; null, haploid, large-scale survey, synthetic complete medium (SDC), 30 deg PMID:30377286; 1 more
- CRM1: null, heterozygous diploid, large-scale survey PMID:17604452
- CAALFM_C503650CA: null, haploid, large-scale survey, synthetic complete medium (SDC), 30 deg PMID:30377286; null, homozygous diploid, systematic mutation set PMID:20543849
- CAALFM_C300510WA: null, homozygous diploid, classical genetics PMID:17873081; null, haploid, large-scale survey, synthetic complete medium (SDC), 30 deg PMID:30377286; repressible, homozygous diploid, large-scale survey, under repressive conditions PMID:34764269
- DJP1: null, heterozygous diploid, large-scale survey PMID:17604452; null, haploid, large-scale survey, synthetic complete medium (SDC), 30 deg PMID:30377286
- CAALFM_C403200CA: repressible, homozygous diploid, large-scale survey, under repressive conditions PMID:34764269
- CAALFM_C104990CA: null, haploid, large-scale survey, synthetic complete medium (SDC), 30 deg PMID:30377286
- CAALFM_C407210WA: null, haploid, large-scale survey, synthetic complete medium (SDC), 30 deg PMID:30377286
- CAALFM_C404860WA: null, haploid, large-scale survey, synthetic complete medium (SDC), 30 deg PMID:30377286
- PEX25: null, haploid, large-scale survey, synthetic complete medium (SDC), 30 deg PMID:30377286
- CAALFM_C307280CA (uncharacterized protein): null, haploid, large-scale survey, synthetic complete medium (SDC), 30 deg PMID:30377286
- CAALFM_C107590CA: null, haploid, large-scale survey, synthetic complete medium (SDC), 30 deg PMID:30377286
- THI20: null, homozygous diploid, systematic mutation set PMID:15964282; null, heterozygous diploid, large-scale survey PMID:17604452; null, haploid, large-scale survey, synthetic complete medium (SDC), 30 deg PMID:30377286
- CAALFM_C209340WA (uncharacterized protein): null, haploid, large-scale survey, synthetic complete medium (SDC), 30 deg PMID:30377286
- PGK1: null, heterozygous diploid, large-scale survey PMID:17604452
- CAALFM_C205130WA: null, heterozygous diploid, large-scale survey PMID:17604452; null, haploid, large-scale survey, synthetic complete medium (SDC), 30 deg PMID:30377286
- CCS1: null, haploid, large-scale survey, synthetic complete medium (SDC), 30 deg PMID:30377286
- FGR10: null, haploid, large-scale survey, synthetic complete medium (SDC), 30 deg PMID:30377286; null, homozygous diploid, systematic mutation set PMID:20543849
- CDC24: overexpression, heterozygous diploid, classical genetics PMID:15755921; null, heterozygous diploid, large-scale survey PMID:17604452; null, heterozygous diploid, classical genetics, wild-type growth rate PMID:12582118
- SPO7: null, haploid, large-scale survey, synthetic complete medium (SDC), 30 deg PMID:30377286
- MRPL36: repressible, homozygous diploid, large-scale survey, under repressive conditions PMID:34764269; null, heterozygous diploid, large-scale survey PMID:17604452; null, haploid, large-scale survey, synthetic complete medium (SDC), 30 deg PMID:30377286
- CAALFM_C106980CA: repressible, homozygous diploid, large-scale survey, under repressive conditions PMID:34764269; null, haploid, large-scale survey, synthetic complete medium (SDC), 30 deg PMID:30377286; null, heterozygous diploid, large-scale survey PMID:17604452
- COG4: null, heterozygous diploid, large-scale survey PMID:17604452; repressible, homozygous diploid, large-scale survey, under repressive conditions PMID:34764269
- SET3: null, heterozygous diploid, classical genetics, heterozygous transposon insertion PMID:12773383; null, homozygous diploid, systematic mutation set PMID:20543849; null, homozygous diploid, classical genetics PMID:19555456; 1 more
- RPL19A: null, haploid, large-scale survey, synthetic complete medium (SDC), 30 deg PMID:30377286; null, heterozygous diploid, large-scale survey PMID:17604452
- STH1: null, heterozygous diploid, large-scale survey PMID:17604452
- CAALFM_C601810WA: null, homozygous diploid, systematic mutation set PMID:20543849; null, haploid, large-scale survey, synthetic complete medium (SDC), 30 deg PMID:30377286
- CAALFM_CR01770CA: null, heterozygous diploid, large-scale survey PMID:17604452; null, haploid, large-scale survey, synthetic complete medium (SDC), 30 deg PMID:30377286
- FIS1: null, heterozygous diploid, large-scale survey PMID:17604452; null, haploid, large-scale survey, synthetic complete medium (SDC), 30 deg PMID:30377286
- SUP35: null, heterozygous diploid, large-scale survey PMID:17604452
- CAALFM_C601040CA: null, heterozygous diploid, large-scale survey PMID:17604452
- UTP4: null, heterozygous diploid, large-scale survey PMID:17604452
- CAP1: null, homozygous diploid, systematic mutation set PMID:15964282; null, homozygous diploid, classical genetics PMID:9922230; null, homozygous diploid, classical genetics PMID:12684384; 4 more
- CAALFM_CR02880WA (uncharacterized protein): null, haploid, large-scale survey, synthetic complete medium (SDC), 30 deg PMID:30377286
- CAALFM_C206510WA: null, haploid, large-scale survey, synthetic complete medium (SDC), 30 deg PMID:30377286
- VPS36: null, heterozygous diploid, large-scale survey PMID:17604452; null, homozygous diploid, classical genetics PMID:15371534; null, haploid, large-scale survey, synthetic complete medium (SDC), 30 deg PMID:30377286
- CAALFM_C303430CA (ESCRT-I subunit protein): null, haploid, large-scale survey, synthetic complete medium (SDC), 30 deg PMID:30377286
- HGT8: null, homozygous diploid, systematic mutation set PMID:20543849; null, haploid, large-scale survey, synthetic complete medium (SDC), 30 deg PMID:30377286
- CAALFM_C500140CA: repressible, homozygous diploid, large-scale survey, under repressive conditions PMID:34764269; null, haploid, large-scale survey, synthetic complete medium (SDC), 30 deg PMID:30377286
- QCR6: null, haploid, large-scale survey, synthetic complete medium (SDC), 30 deg PMID:30377286; null, homozygous diploid, classical genetics PMID:36923588
- FGR29: null, haploid, large-scale survey, synthetic complete medium (SDC), 30 deg PMID:30377286; null, heterozygous diploid, classical genetics, heterozygous transposon insertion PMID:12773383
- CAALFM_CR09750CA: null, haploid, large-scale survey, synthetic complete medium (SDC), 30 deg PMID:30377286
- ORM1: repressible, homozygous diploid, large-scale survey, under repressive conditions PMID:34764269; null, heterozygous diploid, large-scale survey PMID:17604452
- CAALFM_C404180CA: null, heterozygous diploid, large-scale survey PMID:17604452; null, homozygous diploid, systematic mutation set PMID:20543849
- BMT3: null, homozygous diploid, classical genetics, rich medium, wild-type growth rate PMID:18234669; null, haploid, large-scale survey, synthetic complete medium (SDC), 30 deg PMID:30377286
- SLA1: null, homozygous diploid, classical genetics PMID:20383711; null, haploid, large-scale survey, synthetic complete medium (SDC), 30 deg PMID:30377286
- STI1: null, haploid, large-scale survey, synthetic complete medium (SDC), 30 deg PMID:30377286
- CPA2: null, haploid, large-scale survey, synthetic complete medium (SDC), 30 deg PMID:30377286
- TOM1: null, haploid, large-scale survey, synthetic complete medium (SDC), 30 deg PMID:30377286; null, homozygous diploid, systematic mutation set PMID:20543849
- CAALFM_CR01090WA: null, haploid, large-scale survey, synthetic complete medium (SDC), 30 deg PMID:30377286
- TAP42: null, heterozygous diploid, large-scale survey PMID:17604452
- BIO4: null, haploid, large-scale survey, synthetic complete medium (SDC), 30 deg PMID:30377286
- MET13: null, haploid, large-scale survey, synthetic complete medium (SDC), 30 deg PMID:30377286; null, heterozygous diploid, large-scale survey PMID:17604452
- CAALFM_CR07920WA: null, haploid, large-scale survey, synthetic complete medium (SDC), 30 deg PMID:30377286
- GUT1: null, haploid, large-scale survey, synthetic complete medium (SDC), 30 deg PMID:30377286
- ZCF13: null, haploid, large-scale survey, synthetic complete medium (SDC), 30 deg PMID:30377286; null, homozygous diploid, classical genetics PMID:22073120; null, homozygous diploid, systematic mutation set PMID:14663094
- MED16: null, haploid, large-scale survey, synthetic complete medium (SDC), 30 deg PMID:30377286; repressible, homozygous diploid, large-scale survey, under repressive conditions PMID:34764269
- YIM1 (Yim1p): null, haploid, large-scale survey, synthetic complete medium (SDC), 30 deg PMID:30377286
- CAALFM_C109940WA: null, haploid, large-scale survey, synthetic complete medium (SDC), 30 deg PMID:30377286
- VPS54: null, haploid, large-scale survey, synthetic complete medium (SDC), 30 deg PMID:30377286; null, heterozygous diploid, large-scale survey PMID:17604452
- CAALFM_C602250WA: null, haploid, large-scale survey, synthetic complete medium (SDC), 30 deg PMID:30377286
- RTT106: repressible, homozygous diploid, large-scale survey, under repressive conditions PMID:34764269; null, haploid, large-scale survey, synthetic complete medium (SDC), 30 deg PMID:30377286
- ENT2: null, homozygous diploid, classical genetics PMID:34585966
- ALS1: null, heterozygous diploid, classical genetics PMID:12183577; null, haploid, large-scale survey, synthetic complete medium (SDC), 30 deg PMID:30377286; null, homozygous diploid, classical genetics PMID:12183577; 2 more
- CAALFM_C104700CA (uncharacterized protein): null, haploid, large-scale survey, synthetic complete medium (SDC), 30 deg PMID:30377286
- DUS4: null, haploid, large-scale survey, synthetic complete medium (SDC), 30 deg PMID:30377286
- AVT1: null, heterozygous diploid, large-scale survey PMID:17604452; null, haploid, large-scale survey, synthetic complete medium (SDC), 30 deg PMID:30377286
- CAALFM_CR02510WA: null, homozygous diploid, systematic mutation set PMID:15964282; null, homozygous diploid, systematic mutation set PMID:19463063; null, haploid, large-scale survey, synthetic complete medium (SDC), 30 deg PMID:30377286; 1 more
- SEC23: null, heterozygous diploid, large-scale survey PMID:17604452
- ERG1: repressible, heterozygous diploid, classical genetics PMID:16246085; null, heterozygous diploid, large-scale survey PMID:17604452; null, heterozygous diploid, classical genetics PMID:16607011; 1 more
- CAALFM_C203210WA: null, haploid, large-scale survey, synthetic complete medium (SDC), 30 deg PMID:30377286
- CAALFM_C700880CA: null, haploid, large-scale survey, synthetic complete medium (SDC), 30 deg PMID:30377286
- CAALFM_C202230CA: null, homozygous diploid, systematic mutation set PMID:14663094; null, haploid, large-scale survey, synthetic complete medium (SDC), 30 deg PMID:30377286
- NPL3: repressible, heterozygous diploid, large-scale survey PMID:38980041; null, heterozygous diploid, large-scale survey PMID:17604452; null, homozygous diploid, classical genetics PMID:21414038; 1 more
- CAALFM_C105980WA (1-phosphatidylinositol 4-kinase): null, homozygous diploid, classical genetics PMID:22073120; null, haploid, large-scale survey, synthetic complete medium (SDC), 30 deg PMID:30377286
- CAALFM_C702100WA: null, haploid, large-scale survey, synthetic complete medium (SDC), 30 deg PMID:30377286; null, heterozygous diploid, large-scale survey PMID:17604452; null, homozygous diploid, classical genetics PMID:21414038
- CAALFM_CR10310WA: null, haploid, large-scale survey, synthetic complete medium (SDC), 30 deg PMID:30377286
- SSU1 (Ssu1p): null, haploid, large-scale survey, synthetic complete medium (SDC), 30 deg PMID:30377286; null, homozygous diploid, systematic mutation set PMID:20543849; null, heterozygous diploid, large-scale survey PMID:17604452; 1 more
- RIB2: null, heterozygous diploid, large-scale survey PMID:17604452
- CAALFM_C301690WA: null, haploid, large-scale survey, synthetic complete medium (SDC), 30 deg PMID:30377286; null, heterozygous diploid, large-scale survey PMID:17604452
- PTC2: null, homozygous diploid, classical genetics PMID:20641018; null, homozygous diploid, classical genetics PMID:18708562; null, haploid, large-scale survey, synthetic complete medium (SDC), 30 deg PMID:30377286; 2 more
- CAALFM_C303080WA: null, homozygous diploid, systematic mutation set PMID:20543849; null, haploid, large-scale survey, synthetic complete medium (SDC), 30 deg PMID:30377286
- SOD4: null, haploid, large-scale survey, synthetic complete medium (SDC), 30 deg PMID:30377286; null, homozygous diploid, classical genetics PMID:18765290; null, homozygous diploid, classical genetics PMID:19019164; 1 more
- CKA2 (casein kinase 2 catalytic subunit): null, heterozygous diploid, classical genetics PMID:15813744; null, heterozygous diploid, large-scale survey PMID:17604452; null, homozygous diploid, systematic mutation set PMID:14663094; 2 more
- SEM1: repressible, homozygous diploid, large-scale survey, under repressive conditions PMID:34764269; null, haploid, large-scale survey, synthetic complete medium (SDC), 30 deg PMID:30377286
- TSC13: null, heterozygous diploid, large-scale survey PMID:17604452
- RSR1: repressible, homozygous diploid, large-scale survey, under repressive conditions PMID:34764269; repressible, heterozygous diploid, classical genetics, wild-type growth rate PMID:12582118; null, heterozygous diploid, classical genetics PMID:9308185; 3 more
- SOD1: null, homozygous diploid, classical genetics PMID:12427960; null, homozygous diploid, classical genetics PMID:19019164
- CAALFM_C109320CA: null, haploid, large-scale survey, synthetic complete medium (SDC), 30 deg PMID:30377286; null, homozygous diploid, classical genetics PMID:21414038
- ZCF21: null, haploid, large-scale survey, synthetic complete medium (SDC), 30 deg PMID:30377286; null, homozygous diploid, classical genetics PMID:23526879
- RRP6: null, heterozygous diploid, large-scale survey PMID:17604452
- LSM6: repressible, heterozygous diploid, large-scale survey PMID:38980041; null, haploid, large-scale survey, synthetic complete medium (SDC), 30 deg PMID:30377286
- PGA12: null, haploid, large-scale survey, synthetic complete medium (SDC), 30 deg PMID:30377286
- GRE3: null, haploid, large-scale survey, synthetic complete medium (SDC), 30 deg PMID:30377286; null, heterozygous diploid, large-scale survey PMID:17604452
- DAO1: null, heterozygous diploid, large-scale survey PMID:17604452; null, haploid, large-scale survey, synthetic complete medium (SDC), 30 deg PMID:30377286
- CAALFM_CR06290CA: null, haploid, large-scale survey, synthetic complete medium (SDC), 30 deg PMID:30377286
- GSG1: null, heterozygous diploid, large-scale survey PMID:17604452; null, homozygous diploid, systematic mutation set PMID:14663094
- CAALFM_C112720CA: null, haploid, large-scale survey, synthetic complete medium (SDC), 30 deg PMID:30377286
- MRV2: null, homozygous diploid, classical genetics PMID:24281718; null, haploid, large-scale survey, synthetic complete medium (SDC), 30 deg PMID:30377286
- C2_04410W_A: null, homozygous diploid, systematic mutation set PMID:20543849; null, haploid, large-scale survey, synthetic complete medium (SDC), 30 deg PMID:30377286
- CAALFM_C300630WA: null, haploid, large-scale survey, synthetic complete medium (SDC), 30 deg PMID:30377286
- RRN3: null, heterozygous diploid, large-scale survey PMID:17604452
- CAALFM_C505270CA (uncharacterized protein): null, haploid, large-scale survey, synthetic complete medium (SDC), 30 deg PMID:30377286
- CAALFM_C104590WA: null, haploid, large-scale survey, synthetic complete medium (SDC), 30 deg PMID:30377286
- GCN3: null, heterozygous diploid, large-scale survey PMID:17604452; null, haploid, large-scale survey, synthetic complete medium (SDC), 30 deg PMID:30377286
- SUI3: null, heterozygous diploid, large-scale survey PMID:17604452
- CAALFM_C402330CA: null, haploid, large-scale survey, synthetic complete medium (SDC), 30 deg PMID:30377286
- ELA1: null, haploid, large-scale survey, synthetic complete medium (SDC), 30 deg PMID:30377286; repressible, homozygous diploid, large-scale survey, under repressive conditions PMID:34764269
- CAALFM_CR00710CA: null, homozygous diploid, systematic mutation set PMID:20543849
- CAALFM_C107690CA: null, heterozygous diploid, large-scale survey PMID:17604452
- CAALFM_C100270WA (uncharacterized protein): null, haploid, large-scale survey, synthetic complete medium (SDC), 30 deg PMID:30377286
- CAALFM_CR03330WA: null, haploid, large-scale survey, synthetic complete medium (SDC), 30 deg PMID:30377286; null, heterozygous diploid, large-scale survey PMID:17604452
- CAALFM_C502780WA: repressible, homozygous diploid, large-scale survey, under repressive conditions PMID:34764269
- QCR7: repressible, homozygous diploid, large-scale survey, under repressive conditions PMID:34764269; null, homozygous diploid, classical genetics PMID:36923588
- REG1: null, heterozygous diploid, large-scale survey PMID:17604452
- CAALFM_C108820CA (aminoacyl-tRNA hydrolase): null, haploid, large-scale survey, synthetic complete medium (SDC), 30 deg PMID:30377286
- CAALFM_C300270CA: null, haploid, large-scale survey, synthetic complete medium (SDC), 30 deg PMID:30377286
- CAALFM_CR04500CA: null, haploid, large-scale survey, synthetic complete medium (SDC), 30 deg PMID:30377286; null, heterozygous diploid, large-scale survey PMID:17604452
- HGT4: activation, heterozygous diploid, classical genetics PMID:17030998; null, homozygous diploid, classical genetics PMID:17030998; null, heterozygous diploid, large-scale survey PMID:17604452; 2 more
